microRNA set: negative regulation of lipase activity (GO:0060192)
Species: Homo sapiens
Database: miEAA, GO Annotations indirect mature

microRNAs (17):
hsa-miR-1184, hsa-miR-1304-3p, hsa-miR-1343-3p, hsa-miR-24-3p, hsa-miR-378g, hsa-miR-4284, hsa-miR-4418, hsa-miR-4437, hsa-miR-4674, hsa-miR-509-3-5p, hsa-miR-509-5p, hsa-miR-6742-3p, hsa-miR-6783-3p, hsa-miR-6852-5p, hsa-miR-6890-3p, hsa-miR-7156-3p, hsa-miR-939-3p
